Organism: Rattus norvegicus
Source: miEAA, GO Annotations indirect mature

microRNAs (9):
- rno-miR-144-3p
- rno-miR-351-5p
- rno-miR-26b-5p
- rno-miR-26a-5p
- rno-miR-21-3p
- rno-miR-21-5p
- rno-miR-212-3p
- rno-miR-132-3p
- rno-miR-216a-5p

microRNA set: negative regulation of potassium ion transmembrane transporter activity (GO:1901017)
